# abnormal vagus nerve morphology

Organism: Mus musculus (genes given as human orthologs)
Source: Harmonizome dataset MPO Gene-Phenotype Associations
Set type: phenotype
Association: gene-phenotype associations from phenotyping studies of knockout mice
Measurement: association by various assays depending on phenotype

any structural anomaly of the autonomic, sensory and motor axons of the tenth cranial nerve; it is primarily sensory but also has visceromotor components; it originates in the brain stem and controls many autonomic functions of the heart, lungs, stomach, pharynx, larynx, trachea, esophagus and other gastrointestinal tract components, and also controls some motor functions such as speech; the sensory branches mediate sensation from the pharynx, larynx, thorax and abdomen; it also innervates taste buds in the epiglottis (Mammalian Phenotype Ontology, MP_0001074)

Genes (22):
GRB2 HOXA2 CLN8 PLXNA4 HOXA3 PHOX2B FBLN1 ALDH1A2 NRG1 EGR2 TBX1 SEMA3A SLC5A3 CHD7 LMO4 GBX2 MEGF8 HOXA1 ERBB2 NKX2-8 HOXB3 DST

Link: http://www.informatics.jax.org/searches/Phat.cgi?id=MP:0001074
